Compound: Amiodarone hydrochloride
Species: Homo sapiens
Database: DSigDB
Evidence: approved drug, PubChem bioassay activity

Targets (11):
- SMPD1 (sphingomyelin phosphodiesterase 1): Potency 39.8107 uM
- KCNH2 (potassium voltage-gated channel subfamily H member 2): Potency 0.0794 uM
- AR (androgen receptor): Potency 43.6192 uM
- CYP19A1 (cytochrome P450 family 19 subfamily A member 1): Potency 43.6192 uM
- APAF1 (apoptotic peptidase activating factor 1)
- ABCB1 (ATP binding cassette subfamily B member 1)
- RAD52 (RAD52 DNA repair protein)
- MAP4K2 (mitogen-activated protein kinase kinase kinase kinase 2)
- GMNN (geminin DNA replication inhibitor): Potency 9.2 uM; Potency 23.1093 uM
- MLLT3 (MLLT3 super elongation complex subunit): AC50_uM 13.66 uM
- UBE2N (ubiquitin conjugating enzyme E2 N)
